Organism: Homo sapiens
Source: Probes & Drugs

Targets (4):
- ALDH1A1 (aldehyde dehydrogenase 1 family member A1): biochemical pActivity 4.55
- GAA (alpha glucosidase): biochemical pActivity 4.85
- SMN1 (survival of motor neuron 1, telomeric): biochemical pActivity 7.35
- TGR: biochemical pActivity 4.25

Compound: PD226748
